# t62-spleen_consensus

Organism: Rattus norvegicus (genes given as human orthologs)
Source: Harmonizome dataset MoTrPAC Rat Endurance Exercise Training
Set type: tissue sample
Association: gene-tissue sample association by differential expression of gene across tissue samples
Measurement: gene expression by RNA-seq

High expression (946):
F5, FABP5, CTSD, TPM1, LGALS3, OGT, GPNMB, FOLR2, GVINP1, CD3E, PCMTD1, RIPOR2, CRB3, ARHGEF1, ENTREP3, ARHGEF18, ACAP1, ITGA2B, S1PR4, CD8A, ZC3H12D, TUBB2A, IFITM1, DDR2, CHD3,
C7, FCHO1, ARHGAP45, HAGH, EMILIN1, TMEM71, GTF2F1, TTLL7, THBS1, KIF21B, PIK3C2B, PIKFYVE, TRIM39, CHD6, FCMR, ACTN1, DGKA, DENND1C, PPBP, BCAS2, MAP4K2, DMXL1, ORC3, JAK3, BEST1,
TNFSF13B, BCL11B, STK38, TUBB1, FCRLA, SLC25A39, ALOX15, FADS1, CD24, CXCR3, CDC42SE2, GP6, TAGLN, PTPRC, IL18RAP, SBF1, GIMAP7, DOP1A, CALM1, UBB, C2, PLA2G2A, RSRP1, SF3B1, PTPN22,
GFRA3, SATB1, GNGT2, GAS6, PLA2G7, NR1H3, MARCKSL1, FMNL1, CD6, TBC1D10C, SCTR, SLC6A4, AKAP8L, ATP2A3, DAPK2, MAST3, PDE2A, RNF10, RCSD1, FIS1, KDM2A, DNHD1, PRKAG1, BTG1, RRBP1,
ALOX12, SLX4, RSAD2, TNFRSF14, HBE1, LGALS3BP, SMG1, GP1BA, SMPD3, PTK7, LY9, NUCB2, AKAP8, GDI1, TPM4, IL33, CD5, BLVRA, SLC25A16, SEPTIN1, PXDC1, BIRC6, GIT2, DOCK1, LENG8,
STK17B, HK3, SIRT2, C4B, CD93, GSTA1, LEF1, EGFLAM, SEPTIN8, GCH1, GABBR1, SETD1B, CCDC80, IMPACT, SACS, PKHD1L1, ELK4, CYBC1, MAPKAPK2, CP, TSPAN7, REXO1, NTNG2, BST2, TNFRSF1A,
SH2B1, MKRN1, CYTIP, OCRL, ANKH, TMEM156, IFITM3, USP15, CXCL12, MARF1, GDPD2, CREG1, MRAS, CALM2, PRDX6, COX6A1, PSMD7, SCML4, ITSN2, KMT2B, PNP, MYL9, MUC20, DAP, PAX1,
ADD3, SRRM2, GJA1, ACE, CD247, UCP2, ABHD4, SEMA3G, CCNT2, ADAMTSL2, NPR1, NT5DC2, USP40, MEMO1, DDX39B, PDE4B, FNBP4, SPIB, MACF1, SNN, PHOSPHO1, KLHL17, NBEAL2, NOTCH4, RASGRP1,
ATP5IF1, ICAM1, PRKD3, MALT1, SNX3, EPAS1, CARMIL2, RBCK1, TAGAP, SRCIN1, BNIP3L, PIK3CD, ADIPOR1, PGLYRP3, UNKL, UBE2O, ARHGAP4, TNFRSF13C, STING1, GIMAP6, RASL11B, IL6ST, PNISR, IKBKE, SSTR3,
KANK2, CD37, IKZF1, C1QTNF1, MAU2, BAZ2A, AKNA, KMT2E, P4HB, MMP2, CALR, GASK1B, POGLUT3, GABARAPL2, GRAMD1A, BEX3, TRAF3IP3, FECH, GPR174, TINAGL1, CMAHP, RTEL1, KDM3B, VAMP1, LGMN,
SZT2, ZBTB40, CD244, CNN3, HECA, PRICKLE3, RYK, ARHGAP18, EIF4A1, GCLM, MAP3K6, ZAP70, CLEC1A, LAX1, GAS2L1, SAP25, SMG5, ALDH2, GRB10, SEC61G, TUBA1B, CREBBP, H2BC27P, CD19, RASAL3,
RALGPS1, ADAMTS9, MYH10, SNCA, BTG2, PPIP5K2, RBM38, CHD2, KLHL7, NRGN, MARCHF2, APBB3, LCK, BCL3, DGKZ, CD63, ELL2, LIFR, PLS3, VWF, CAPN2, GPCPD1, RAP1GAP, CKAP2, TCF7,
YBX1, OLFML1, F13A1, PRNP, PTCD3, MMRN1, PCED1B, SLC15A2, ADAMTS5, EPB41, ALAS2, FZR1, TBX21, ADCY7, CTSZ, CAVIN1, C1S, RPS19, MXI1, TMC8, UROS, YPEL3, AP4B1, ARAP2, BAIAP3,
ACO2, GALNT16, NXF1, MYL6, RCAN3, MCTP2, DEK, GIGYF1, ATXN2L, NPC2, ATP6V0C, SLC16A6, SIGLEC10, SLC18A1, NKD1, DCAF11, CNDP2, RPL21, RASGRP2, TTK, CD248, ARHGEF3, PRKAR2B, IRAG1, PRRC2B,
KMT2A, SPON2, ETS1, SERPING1, ARHGAP9, GIMAP5, CHRNA3, RARRES2, GP1BB, NDUFA13, RALGPS2, GBP2, GLRX5, PIR, TUBA1A, CTSW, AP1G2, HGF, KIF2C, CYBA, HNRNPD, H3-5, TAGLN2, BSDC1, SCARB1,
USP24, TPRG1L, VPS52, TCEAL9, MME, SON, BLOC1S1, GPSM1, MTHFD1, AKAP13, SLPI, GFI1, FANCD2, SLC7A5, B3GNT5, LY6H, LILRB1, KLRD1, CD53, CAPN5, MCOLN2, PELO, EEIG1, INPP5B, ARID3A,
MCRIP2, CD52, NCKAP1, LRRC8C, BPGM, PPIA, ITK, PROKR1, USF3, SLC25A36, PF4, SUPT20H, SH2B2, VEGFD, CTSL, TNS3, MAL, H2AX, NEDD4, IPO5, PHF12, UBALD2, YBX3, LYL1, ORAI2,
MS4A4A, ADCY1, SEC16A, DDX17, FMO2, SETD5, MYLK, CLEC1B, BCCIP, PHPT1, GTF3C1, SESN3, SH3YL1, CALD1, TXK, STK26, LIMD2, MLLT6, ABCG4, RNF167, CD14, TTPAL, EPB41L3, RASL10A, FAM171A1,
CSF1, BCKDK, DNAJB2, CD8B, CD72, FRMD4B, LAT2, SCN1B, CTNNA1, RAPGEF6, SLC12A9, APOD, STAB2, MTUS1, ITGA9, MS4A1, SLC10A6, L3MBTL3, PPP1R15A, ADD1, TLX1, ZER1, SORBS2, SULT1A1, ATG16L2,
CNTNAP1, KPNA6, CSK, CBLB, DAPK1, UPP1, B9D1, TCF19, GPSM2, PRKD2, PLCL2, LRRCC1, CDCA2, ATM, PKN1, SORD, LAMP1, PTP4A3, MARCO, PTMS, DYRK2, LRIG1, ANXA5, EID1, CDC25B,
MICAL1, MPST, UCKL1, KLKB1, IKZF3, RELN, SKAP1, NHERF2, ITGB3, SETX, F8, NRG2, RHOH, TNPO1, RANBP1, CENPU, RABIF, PRKCQ, EHD2, ISCA1, PLEKHN1, PAX5, GPX4, ABCC9, NFRKB,
ISCU, GIMAP8, DDOST, CYB561A3, ACTN4, MBNL1, MYO1D, CDH3, GRAP, NRXN2, GGA3, ARID3B, BICDL1, ARHGAP29, PNOC, ANKRD11, TRRAP, BET1, RHOF, EMB, VCAN, CLEC3B, SLAMF6, RNF123, RCBTB2,
COX17, CD68, MBD6, TNS1, AFAP1L2, SDC2, POU6F1, PDIA6, PPM1K, NFAT5, G0S2, MNDA, BCL2A1, CARHSP1, RASSF6, CD79B, NCOR2, ENO2, PSD2, CCN2, LMTK1, GPX3, RCAN1, NFATC2, CENPL,
PERP, ZGPAT, BEND5, AP2A2, CYP2U1, ANP32B, ECM1, CACNB4, VCL, SDC3, ERO1B, RIN3, ZBTB4, VOPP1, YTHDC2, CABP4, ENPP4, CENPA, PRG2, TM6SF1, LRP1, GMFG, CDR2, ITGA1, ASNS,
PGM2, HS6ST2, TUBB, CHKB, DNASE1L3, CEP70, EIF5A, RUFY3, RASL11A, MRGBP, PIP5K1A, KYNU, KLHL18, ENKUR, ZFAND5, HSD17B12, SRCAP, UXT, SRPK2, WDR81, FMO3, TRPM8, FIGNL1, SLC28A2, COLEC12,
ZSWIM1, FAT1, MED13L, ATF4, MTMR10, ACTA2, P4HTM, BCL11A, SEMA6A, FXN, MID1IP1, COL4A1, C1QA, MASP1, PROCR, SNRPE, VPS13A, HERC2, APC2, LPXN, SSB, MTSS1, TFAP4, TRIM34, AMOTL2,
APP, CSPP1, CTSB, SLITRK6, LAYN, DOCK8, TMEM86B, PLEKHA1, CTTN, UBE2L6, ATF7IP, SPCS2, ABTB1, MARK2, PLVAP, C11orf68, GALNT6, CLCN6, RAPGEF5, SCD5, IDH1, DCAF12, GPX1, TUBA1C, CD59,
UBR4, PSMC1, SLC39A8, MOB1A, BCL6, C4A, HEXD, PPL, PLK2, ATP1B2, EEF1E1, BLK, AKR1A1, TREML1, KHDC4, KLHDC10, SBF2, IL27RA, RC3H2, STX5, ACKR2, RIOK3, IRF3, SLC25A4, TIMP3,
SLC39A10, KNSTRN, USP34, DBF4, NSD1, IDH2, RPL36AL, FOXP1, HBEGF, PLD4, SASH3, NDRG1, AMIGO1, APPL1, PRDX3, ABCA2, MTMR3, GEN1, SLC12A6, RNF44, ATP1A1, BGN, IRAG2, PMM1, SETDB2,
DES, TBC1D8, DSCC1, FKBP5, MGAM, ZNF740, CNR2, TMEM44, SH3GLB1, YPEL5, MDM4, TSG101, GHITM, IL17RA, TGFBR3, CLIC2, HCRT, GATA3, GPIHBP1, MPL, FURIN, CSRP1, CHST15, RASSF5, YIF1B,
EHHADH, SLC4A11, DLST, SNX20, EGR3, FGF1, SIGLEC1, PREX2, SASH1, PMF1, ZWILCH, H3-3A, SFRP1, ECPAS, CCR1, COX7B, FCER1G, CNST, NISCH, RAB44, RFC4, CAV1, AFF3, PIP5K1B, PIGV,
STIM1, DHRS11, F2R, TNFRSF4, TDP2, POU2F2, ITPR3, RANBP10, UBQLN4, FAM220A, FANCM, SERF2, KLC3, SCD, NFAM1, DDX6, NLRC3, BANK1, CSF2RB, RFC1, NAGS, JUN, NUP210L, TMEM200B, ATP1A2,
MAOB, KIF14, GRK6, PSD4, MED9, MRPS21, PASK, LRRC8D, ZZEF1, MICOS10, CAD, PPM1D, CCDC33, AEBP1, N4BP2, SCAF4, CCNE2, RBM12, PTN, BCL2L1, HPGDS, DNAJC19, PLA2G4B, FAM13B, PALM,
RPS6KA1, SH3PXD2A, TIA1, KDM4B, NDC1, GLP1R, NBN, XIAP, ENG, POU2AF1, ATP6AP1L, HIP1R, ATG4D, RBM17, GNAZ, TET3, PARK7, GPM6B, MORC3, SKA1, CEMIP2, MRPL17, COL18A1, DIP2B, PDE7A,
CANX, ADAMTS10, PDXDC1, CORO1C, PLEKHB1, RNF111, MERTK, ARHGAP5, CAPG, PLAAT3, LACC1, CCND1, ZC3H7A, RHOJ, CLASRP, SRPX, TUBA8, IL18R1, KCNAB1, TGM2, EPG5, RALBP1, C3, HOPX, CTBS,
LSM3, DIS3L, BPTF, ACP1, CEACAM1, FLT4, CHAF1B, ARF5, FREM2, SEMA5A, PER2, IL34, MRPS7, S1PR1, TGFBI, TMEM260, CBLN2, INPP4B, CIMAP2, ACP2, DIRAS2, FOXP3, MEA1, TMEM37, TIMM13,
SPART, NDUFS1, FGD3, TOM1L1, SDF2L1, CDCA4, HYAL2, HIF3A, DYNC1H1, PHF1, PALMD, RBM33, MTHFD2, PUS10, ICAM4, RBL2, HAX1, CDHR1, LY75, NOL8, ZDHHC17, CAT, STAP2, NUDT2, DPY19L3,
TMIE, CIP2A, PEX26, TRIM14, CRTC2, MEF2C, PAQR6, MT2A, LBH, AHNAK, CNTN1, RNF7, ST3GAL6, NAPA, PHTF2, TIMELESS, ZCCHC7, SH2D3C, NUAK2, GREM2, ACSL5
